Organism: Homo sapiens
Source: DSigDB
Evidence: approved drug, ChEMBL activity

Targets (1):
- CYP1A2 (cytochrome P450 family 1 subfamily A member 2): AC50 5011.87 nM; AC50 398.11 nM

Compound: chlorzoxazone
